# bronchiole development

Organism: Sus scrofa
Source: Gene Ontology annotations
Aspect: biological process
Evidence codes: ISS sequence or structural similarity

The biological process whose specific outcome is the progression of a bronchiole from an initial condition to its mature state. This process begins with the formation of the bronchiole and ends with the mature structure. A bronchiole is the first airway branch that no longer contains cartilage; it is a branch of the bronchi.

Genes annotated directly (1):
- TCF21 (transcription factor 21): involved in, ISS

Identifier: GO:0060435
Parent terms: is a respiratory tube development; part of lung development
